Organism: Mus musculus
Source: miEAA, miRPathDB GO Biological process mature

microRNAs (8):
mmu-miR-133b-3p, mmu-miR-1983, mmu-miR-1b-3p, mmu-miR-3062-5p, mmu-miR-3097-5p, mmu-miR-3964, mmu-miR-412-3p, mmu-miR-471-3p

microRNA set: regulation of neurotransmitter levels
